Organism: Mus musculus
Source: Rat Genome Database disease ontology annotations
Further genes annotated only to more specific terms: 2587
Evidence codes: IEP expression pattern; IMP mutant phenotype; ISO sequence orthology

Genes annotated directly (60):
- Abca1 (ATP-binding cassette, sub-family A member 1): ISO from CTD PMID:21245421
- Abcb1a (ATP-binding cassette, sub-family B member 1A): ISO from CTD PMID:16950614
- Abcc1 (ATP-binding cassette, sub-family C member 1): ISO from CTD PMID:20864405
- Alox12 (arachidonate 12-lipoxygenase): ISO from CTD PMID:20864405
- Apoa4 (apolipoprotein A-IV): IEP PMID:2050689
- Artn (artemin): ISO PMID:18344995; ISO PMID:20302919
- Atf3 (activating transcription factor 3): ISO from CTD PMID:17686523
- Aurka (aurora kinase A): ISO from CTD PMID:20864405
- Cacna1b (calcium channel, voltage-dependent, N type, alpha 1B subunit): ISO from CTD PMID:22891239
- Cacna1h (calcium channel, voltage-dependent, T type, alpha 1H subunit): ISO from CTD PMID:30552955
- Casp9 (caspase 9): ISO from CTD PMID:20864405
- Cdkn2a (cyclin dependent kinase inhibitor 2A): ISO from CTD PMID:23872714
- Cpt1c (carnitine palmitoyltransferase 1c): ISO from CTD PMID:20864405
- Csf3 (colony stimulating factor 3 (granulocyte)): ISO from CTD PMID:9740541
- Ctla4 (cytotoxic T-lymphocyte-associated protein 4): ISO from CTD PMID:21228734
- Cyp2c29 (cytochrome P450, family 2, subfamily c, polypeptide 29): ISO from CTD PMID:27736846
- Dapk1 (death associated protein kinase 1): ISO from CTD PMID:23872714
- Dpyd (dihydropyrimidine dehydrogenase): ISO from CTD PMID:20864405
- Dync1i1 (dynein cytoplasmic 1 intermediate chain 1): ISO from CTD PMID:21228734
- Erbb4 (erb-b2 receptor tyrosine kinase 4): IMP PMID:14555954
- Ercc1 (excision repair cross-complementing rodent repair deficiency, complementation group 1): ISO from CTD PMID:20979931
- Ercc3 (excision repair cross-complementing rodent repair deficiency, complementation group 3): ISO from CTD PMID:20864405
- Ercc4 (excision repair cross-complementing rodent repair deficiency, complementation group 4): ISO from CTD PMID:20864405
- Gan (giant axonal neuropathy): ISO from CTD PMID:19398414
- Gfap (glial fibrillary acidic protein): ISO from CTD PMID:10447555
- Gjb3 (gap junction protein, beta 3): ISO from CTD PMID:11309368
- Gje1 (gap junction protein, epsilon 1): ISO from CTD PMID:21228734
- Gli1 (GLI-Kruppel family member GLI1): ISO from CTD PMID:20864405
- Gstp1 (glutathione S-transferase, pi 1): ISO from CTD PMID:20979931 | severity, ISO PMID:19223573
- Gstt1 (glutathione S-transferase, theta 1): susceptibility, ISO PMID:21435719
- Icam1 (intercellular adhesion molecule 1): ISO from CTD PMID:21245421
- Igf1 (insulin-like growth factor 1): ISO from CTD PMID:8866126
- Igf1r (insulin-like growth factor I receptor): ISO from CTD PMID:20864405
- Il6 (interleukin 6): ISO from CTD PMID:18270703
- Jun (Jun proto-oncogene, AP-1 transcription factor subunit): ISO from CTD PMID:17686523
- Ltc4s (leukotriene C4 synthase): ISO PMID:19908283
- Mbl2 (mannose-binding lectin (protein C) 2): ISO from CTD PMID:20864405
- Mki67 (antigen identified by monoclonal antibody Ki 67): ISO from CTD PMID:20864405
- Mmp3 (matrix metallopeptidase 3): ISO from CTD PMID:18754875
- mt-Nd1 (NADH dehydrogenase 1, mitochondrial): ISO PMID:17684475
- Myo5a (myosin VA): ISO from CTD PMID:20864405
- Myot (myotilin): ISO from CTD PMID:15111675
- Nefh (neurofilament, heavy polypeptide): ISO from CTD PMID:10447555
- Ngf (nerve growth factor): ISO from CTD PMID:15319252
- Npy (neuropeptide Y): ISO from CTD PMID:17686523
- Pmp22 (peripheral myelin protein 22): ISO from CTD PMID:12427913
- Pnpla6 (patatin-like phospholipase domain containing 6): ISO from CTD PMID:20188121
- Ppard (peroxisome proliferator activator receptor delta): ISO from CTD PMID:20864405
- Prkce (protein kinase C, epsilon): ISO from CTD PMID:20726883
- Psmb1 (proteasome (prosome, macropain) subunit, beta type 1): ISO from CTD PMID:21228734
- Rhobtb2 (Rho-related BTB domain containing 2): ISO from CTD PMID:20864405
- Serpinb2 (serine (or cysteine) peptidase inhibitor, clade B, member 2): ISO from CTD PMID:21245421
- Slc12a6 (solute carrier family 12, member 6): ISO from CTD PMID:21245421
- Sod2 (superoxide dismutase 2, mitochondrial): ISO from CTD PMID:20864405
- Sox8 (SRY (sex determining region Y)-box 8): ISO from CTD PMID:20864405
- Tcf4 (transcription factor 4): ISO from CTD PMID:21228734
- Tlr3 (toll-like receptor 3): ISO PMID:20638911
- Tnfrsf10b (tumor necrosis factor receptor superfamily, member 10b): ISO from CTD PMID:19652058
- Uchl1 (ubiquitin carboxy-terminal hydrolase L1): ISO from CTD PMID:16797537
- Xk (X-linked Kx blood group antigen, Kell and VPS13A binding protein): ISO from CTD PMID:11761473

Disease: peripheral nervous system disease
A nervous system disease that affects the peripheral nervous system.
Identifier: DOID:574
Synonyms: peripheral nerve disease; peripheral nerve diseases; peripheral nervous system diseases; Peripheral Nervous System Disorders; PNS (peripheral nervous system) diseases; PNS Disease
Parent terms: is a nervous system disease
Child terms with annotated genes: autoimmune disease of peripheral nervous system (57); mitochondrial DNA depletion syndrome 6 (1); Harel-Yoon syndrome (1); leprosy (35); autonomic nervous system disease (69); mononeuropathy (160); peripheral nervous system neoplasm (147); polyneuropathy (122); neuritis (189); radiculopathy (3); nerve compression syndrome (4); neuropathy (2450); Tarlov Cysts (1); INTELLECTUAL DEVELOPMENTAL DISORDER WITH OR WITHOUT PERIPHERAL NEUROPATHY (1); Peripheral Nerve Injuries (43); Peripheral Neuropathy, Myopathy, Hoarseness, and Hearing Loss (1); Intellectual Developmental Disorder with Speech Delay and Axonal Peripheral Neuropathy (1); Neuralgia (65); Inherited Peripheral Neuropathy (2); Amyloid Neuropathies (12); Congenital Myopathy with Neuropathy and Deafness (1); Congenital Pain Insensitivity (21); diabetic neuropathy (80)
